# Congenital total cataract

Organism: Homo sapiens
Source: DisGeNET, curated associations
Class: Congenital Abnormality

Associated genes (16):
- CRYAA (crystallin alpha A): score 0.30; ORPHANET; 1 papers
- CRYBB2 (crystallin beta B2): score 0.30; ORPHANET; 1 papers
- CRYGB (crystallin gamma B): score 0.30; ORPHANET; 1 papers
- EPHA2 (EPH receptor A2): score 0.30; ORPHANET; 1 papers
- GCNT2 (glucosaminyl (N-acetyl) transferase 2 (I blood group)): score 0.30; ORPHANET; 2 papers
- GJA8 (gap junction protein alpha 8): score 0.30; ORPHANET; 1 papers
- HSF4 (heat shock transcription factor 4): score 0.30; ORPHANET; 2 papers
- LIM2 (lens intrinsic membrane protein 2): score 0.30; ORPHANET; 1 papers
- LSS (lanosterol synthase): score 0.30; ORPHANET; 0 papers
- MIP (major intrinsic protein of lens fiber): score 0.30; ORPHANET; 1 papers
- NHS (NHS actin remodeling regulator): score 0.30; ORPHANET; 0 papers
- SIPA1L3 (signal induced proliferation associated 1 like 3): score 0.30; ORPHANET; 1 papers
- DNMBP (dynamin binding protein): score 0.30; ORPHANET; 1 papers
- AGK (acylglycerol kinase): score 0.30; ORPHANET; 2 papers
- FYCO1 (FYVE and coiled-coil domain autophagy adaptor 1): score 0.30; ORPHANET; 1 papers
- LEMD2 (LEM domain nuclear envelope protein 2): score 0.30; ORPHANET; 1 papers

UMLS: C0266539
